# Nasopharyngeal_carcinoma_cell_line

Organism: Homo sapiens
Source: Enrichr library Jensen TISSUES
Set type: genes or proteins expressed in a tissue or cell type
Resource: http://tissues.jensenlab.org/

Genes (13):
- ADPRM (ADP-ribose/CDP-alcohol diphosphatase, manganese dependent)
- ASB1 (ankyrin repeat and SOCS box containing 1)
- CASP3 (caspase 3)
- GPR160 (G protein-coupled receptor 160)
- HSA-MIR-3152-3P
- MIR4293 (microRNA 4293)
- MIR4513 (microRNA 4513)
- MIR5689 (microRNA 5689)
- NGRN (neugrin, neurite outgrowth associated)
- TMED7 (transmembrane p24 trafficking protein 7)
- TP53 (tumor protein p53)
- URM1 (ubiquitin related modifier 1)
- ZFAND5 (zinc finger AN1-type containing 5)
